# SMC3 (part 1 of 4)

Organism: Homo sapiens
Source: Harmonizome dataset ENCODE Transcription Factor Targets
Set type: transcription factor
Association: target gene-transcription factor associations by binding of transcription factor near transcription start site of gene
Measurement: transcription factor DNA-binding by ChIP-seq

structural maintenance of chromosomes 3. This gene belongs to the SMC3 subfamily of SMC proteins. The encoded protein occurs in certain cell types as either an intracellular, nuclear protein or a secreted protein. The nuclear form, known as structural maintenance of chromosomes 3, is a component of the multimeric cohesin complex that holds together sister chromatids during mitosis, enabling proper chromosome segregation. Post-translational modification of the encoded protein by the addition of chondroitin sulfate chains gives rise to the secreted proteoglycan bamacan, an abundant basement membrane protein. [provided by RefSeq, Jul 2008] (NCBI Entrez Gene Database, 9126)

Genes (10914):
A2M, LSM6, POU2F3, GOT2, ACSL4, NOP56, AHCYL2, MS4A1, DECR1, EXOC5, PRODH, RERG, FANCL, GDF15, CCDC182, NFRKB, PFKFB1, CLPTM1, EEF1G, IFRD1, MSLN, IPPK, MAP3K12, PYCR2, ADGRF4,
DNAJC8, POLG2, DAOA, ANXA6, NUP153, CLDN12, MIR20A, POC1A, FIGNL1, AKAIN1, MIR4257, PDE8B, MIR3141, RBMX2, CAMLG, LINC01621, COQ6, MYO5A, CCNA2, OAS2, WASHC5, PTGDS, LMO1, CCDC66, IMP4,
ELF3, APOC4, ACSM3, TLCD3B, AP1S1, GTF2I, HBP1, NCAPG, CTBP1, NDUFB4, P2RX5, DPF1, MIR1248, CDC42EP4, PAK6, OGFOD2, BSND, GNG4, DUSP5, HOXB5, CTDSPL, CGREF1, BAMBI, ACOT1, HPS3,
H4C3, ADH4, ARRB1, DOK2, CD72, RASSF9, PTPN14, PHETA2, PTPDC1, DAAM1, AP4B1, NONO, PRPF19, MCRIP1, KIF3B, RTL10, CUL1, APOBEC2, CDH15, HELQ, MCTP1, KBTBD3, MBLAC2, HLA-E, HOXC4,
G2E3, IGSF8, PDCD7, GULP1, NOTCH2, PIH1D1, GJB1, IFIT2, MAST2, ISLR2, MORN1, PRRT4, FSCB, PILRB, FBXO22, NEK7, CCDC57, MIR4777, ADNP, CBY3, ITM2B, CBX2, MGC27382, NAA16, MIR769,
PEX7, HEY1, CYSLTR1, MUC2, NTSR1, KIF11, MT1F, LINC00466, CEP85, CDH1, CCDC43, PDK4, RIOX2, CDCA7, PRKAR2B, RBM10, MAP1B, ARHGAP10, EFNA1, GARS1, AIRIM, RNF146, PRPF40A, POMP, ASB4,
CCDC134, FUS, ARFGEF2, ARRB2, PSG6, RGS9BP, RNF213, ACTN3, COX19, QPCTL, MEPCE, MRPS6, ASB9P1, CALHM6, CCND2, PNMT, ACVR2B, NSD1, CHCHD10, COBL, ABCA3, GBP5, FOXN2, ARHGAP31, DUSP18,
C8orf44-SGK3, RANBP2, ADAMTS6, NEU1, HAR1A, SIRAL2, ESRP1, G3BP1, LOC644961, CDK5, GEMIN8P4, AEBP2, LYRM9, HIF1AN, MIR4253, NR6A1, OPN5, LYRM4, CORIN, DDX54, MYRF, RNASEH1, RCN2, PDE6D, GSTM3,
TENT5D, MAML1, BASP1-AS1, GPR173, CEMP1, ARL2BP, ERI2, FYCO1, CIB2, PDE5A, ARHGEF7, CILP2, ARAP1, KCNK15, LOC729506, GUCY1B2, DCUN1D4, MARCHF7, NME4, CPA1, CUL4A, HIRA, IL7R, NDUFAB1, RAPH1,
NDUFAF4, CIAO2B, ENPP3, HIPK2, BROX, OSBP2, ADI1, RHBDF2, FAM234B, MRPL34, PPT2, GPI, FANCI, RASAL1, C16orf46, HMGB3, LDHA, JUP, DDX12P, NDFIP2, COPG2, PLEKHG6, CAMK2G, GNS, EIF4EBP1,
PSMC3IP, MIR4472-2, ABCA7, NDUFV1, PTPN2, FHIP1B, IRF2BP1, FDFT1, LOC648987, FAM50B, CDPF1, PLSCR1, AP1S2, GAS7, RAB1B, CD27, EDN1, FOXG1, MIR1-1, C2orf68, FKBPL, COASY, DHX58, PXYLP1, RBM14-RBM4,
COX5B, MISO1, ABTB3, GPC2, ITGAV, IQCB1, FNDC9, PLBD2, DPY19L4, DDR1, KIT, FAM178B, CLCN7, MIR3908, RHBDD2, NT5DC1, EARS2, CRB2, KBTBD2, MNT, AQP7P1, REEP5, DNAJB5, LAMA5, IQSEC1,
CDC73, GET4, CNEP1R1, C20orf96, LINC00163, BEND3, ASH1L, BTBD3, DCAF13, CNOT3, FAM91A1, LMNTD2, PCYT1A, MIR1306, EPHB1, NF1, INF2, ATP2B1, CFC1, MMAB, ATP6V0D1, CPOX, RNF34, DNAAF6, UTP25,
DYRK3, KLHL2, CHST11, ABRAXAS1, POLR2J, PHF11, ENG, CTSD, GJB3, MCFD2, AP1AR, MYOCD, GDF5, GNA14, MPZL3, GABRQ, CPA4, SACK1G, MCM3AP-AS1, FUT7, MRPL18, ARHGEF16, MIR4692, GDE1, MIR1229,
FAM76A, CLEC3B, NHS, CLTCL1, PRAC2, METTL2A, EMP3, NCOA3, BRWD1-AS1, IKBKE, CRYBG2, HTR7P1, SACK1B, PFN3, CRMA, LINC00324, LEPROT, ASPM, AKT1, HNRNPA1, PAWR, RHPN1, OTUD7B, LINC00612, C1orf146,
PDCD10, OTULINL, CYTOR, ATOSB, PIP4K2B, HTRA1, FBXO41, HJURP, MYOG, NCAPH, LOC221122, LOC100131496, IFT140, FBXO9, COCH, MYO15A, CLCN3, H2BC5, RBM24, HLA-H, NACC1, C14orf119, ORC2, DHRS3, MIR3684,
DLG4, PPOX, RIN1, MIR548H4, HTRA3, LRRC8C, NAPSA, RHPN1-AS1, PA2G4P4, PUS7L, ALDH5A1, PSMB10, KLF2, MYBBP1A, NFIA, CA2, C16orf86, DOHH, PDHX, ANKRD22, CHMP1B, CHMP4B, AKT2, KCNT1, C2CD2,
ARIH2OS, CCR8, MRPL9, RUBCNL, KLF16, NCAPD2, PRSS48, CWC15, HSD11B2, FKBP15, NFE2L3, ALKBH1, NUP188, RAP2A, RAD51L3-RFFL, TIMM29, PPIL2, IRF8, FAM225B, NCBP3, MIR3613, AZIN2, BCCIP, MCF2L, LRRC8D,
MIR2116, DST, PKP4, COG3, NDUFS4, POP5, ATG7, CCDC50, GPR3, NKRF, NDEL1, NDUFS1, MAX, HDAC11, MDC1, ABHD17C, GNAS, CAMKK2, COL1A1, PIPOX, PEX5L, ARL4D, KCNA3, PSG1, KLHL20,
FZD8, PANK3, INTS6L, PDAP1, PATZ1, LCA5, H2BC10, CASP8AP2, NDUFA7, ACTMAP, FOXL2, ALDOA, BARX2, MIR17, PATJ, DERL1, CMIP, CAT, MRPS31, ELFN1, HAX1, SAXO6, MOCS1, RELB, MSANTD3-TMEFF1,
COIL, DUSP1, ANKRD26, COG4, POLR2C, HAS3, MEF2A, LINC01588, RAF1, LPAR2, ASPA, GATM, COQ7, NLK, PRR7, RANGRF, PHF14, MYO9B, GOLGA7, DPM3, RNASE6, E2F1, FASTKD3, NPAS2, PPP3R1,
RAB11B, RAD51D, CHCHD3, RBM26, BCOR, NIN, COL4A1, GSTCD, FLJ45513, MIR3615, NLRC5, KMT2E, MIR3682, MIR3665, RAB38, HEATR5B, ATP8B1, DOLK, PEX26, GALK1, HDAC7, OR2AG2, GMPPB, RHOF, BLMH,
GNB1, NCOA1, KDELR3, C3orf49, H3C12, BTN2A1, GSR, RBM12B-AS1, RIPK4, MIR675, PGBD1, RNF144A, GLS, PRPF39, CCDC88C, DNAAF8, ANO8, REP15, GTF2H2, CELF6, RASL11B, KIF21A, POLE2, ANKRD29, PLAAT4,
HPCAL1, ALDH18A1, FAM81A, MIR1287, POLA2, DLEU1, ARSK, MIS18A, ADAMTS8, FADS1, IMPDH1, DBN1, RGL3, DCAF5, MIR4285, ARMCX4, PRMT1, FAM135A, C12orf56, MRTFA, LRFN1, MIR4795, ALG12, LCP2, RAB27B,
FBXO3, ADRA2C, EDC3, ECI2, IFFO2, PPP4R1L, LOC728739, CHCHD6, OR6B3, MMP14, PACSIN3, KANSL1L, ALG11, DYNLT3, GPBAR1, ACO2, S1PR3, MTDH, ADIPOR1, ALG13, PLEKHJ1, B3GNT1, NCKAP1, NR1I2, HOXC10,
CYP39A1, MIR3153, ACAP1, PAFAH2, CDC42BPG, EHBP1, POLR2J3, CDC37, PRKCZ, CENPB, MAD2L1BP, GAMT, NOMO1, CMC4, DNAJC2, HOXC9, IGBP1, DELE1, ELL2, PCDHB7, PPID, EIF4G1, EPB42, MIR4479, SAXO5,
C22orf23, ATAT1, MYL12B, KLHDC9, ERBB3, NOL10, NRSN2, GADD45G, ATXN2L, PCDHGA1, P3H4, GJB5, OTUD6B, DGCR8, ADIPOR2, BSN, ARHGEF26, CLK4, REDIC1, IGFBP1, KLF1, GEMIN4, DUSP6, RARG, RNF138,
FOXK1, ARPC5L, PIGY, LGR5, EMC7, ANO9, DQX1, MIB2, ACADSB, IKZF4, PPBPP2, RAD21, DNAJC16, DTWD1, RTL8A, MGC45800, PMF1, GPHA2, CABP1, COXFA4L3, FZD2, ADGRA2, ERI3, AHSA2P, COX17,
MIR3677, RAB11FIP3, EFNB1, KRTCAP3, LCORL, PAIP2, EFCAB14, ARL8A, NDUFB8, OSBPL1A, KIZ, BDP1, C1orf220, EPHA2, HYPK, MTURN, LOC100129083, ASAP2, NTRK2, LOC284648, REPIN1, LGALS3BP, CFAP36, FOXI2, KPNA1,
BSN-DT, RB1CC1, REV1, MESP1, APOC4-APOC2, LOC401463, LOC100132356, HS2ST1, NPC1, AURKB, MGLL, KLHDC2, CTBP2, P2RY8, RABGGTA, GGA3, BEND6, BLOC1S5-TXNDC5, MALT1, PEX6, IGSF11, HILPDA, MIR4792, PDP2, DNAJB4,
PGM3, PPP1R8, EBF2, CR2, GTF2H2C, DOT1L, ADAMTS14, NRN1L, SLC49A4, QNG1, PIK3R4, ATP11C, NEK6, KCNJ2, GALNT10, NOLC1, CCDC186, CFAP206, ALOXE3, CDH2, CCL22, ANKRD46, FRAT2, DVL1, ENTPD7,
CALHM5, CCSAP, DSN1, KLHL6, GPATCH2L, NHSL1, CIZ1, ACOT8, RBM4B, LGALS3, PLSCR2, HES6, MIR2110, BUB1B, CSE1L, ADISSP, MIR4429, NAP1L2, PPP1R7, AHR, H3C4, CCNO, RNF123, FAM89A, ERCC8,
ETS1, ANTKMT, NIPSNAP3B, DSCC1, MITD1, PSME3IP1, PIGX, EIF2AK4, PIGU, FAM194C, RNF112, HMGB2, ATAD1, ADAM15, LINC00265, ACTR10, IFNG, NHERF4, EXPH5, CDK3, PSMC5, H3C7, RMI1, MIR770, INSIG1,
BIRC7, INPP5J, LINC00473, CFAP90, ELFN2, PADI6, CTU1, FAM107B, PEX11G, MIR3128, LOC100130691, SPACDR, LINC01148, C1orf174, CASKIN1, H2BC4, GRIN3A, NEURL4, NOL4L, CDKN1B, MIR629, GOLGA5, MICOS10-NBL1, PSMA3-AS1, MIR3648-1,
CKAP5, ANAPC4, HS1BP3, MAPRE2, DHRS7B, ARF5, ETFRF1, PTDSS1, LOC100289561, MIR3165, RBIS, FIBCD1, DNASE1, CTTNBP2, MACIR, MAP4, FAM228B, BCLAF3, COG5, PAXX, NAF1, H2AC7, LOC644145, ITM2C, FSCN1,
MIR3656, CRKL, GLG1, L1CAM, PSMG2, PIGS, PDIA3, CHMP7, DIRC3, LRRN4CL, HOXC13, C18ORF21, CCDC120, MIR614, NHLRC1, GYPE, LINC01599, RNASET2, LSM2, NDUFB10, MMP3, RAD54B, MIRLET7D, LRP5, NEK4,
APLP2, ARSJ, AKAP17A, CEBPD, MIR4462, HOTTIP, DUS2, PRKCH, GALNT7, MIR641, ADAMTSL5, LOC283710, GPX3, KHDC4, IPCEF1, RBBP7, NUDT9, DCXR, IRAK3, ENTREP2, KCTD15, DSC2, NARS2, THAP12, DPH6,
MAP1LC3B2, CREB3, LOH12CR2, RINT1, CNDP2, RIBC1, PIP5KL1, PSMD11, FLJ21408, RBM7, MRPL54, CFAP61, ACOX3, DIO3, FOXN1, DUSP14, CCNT1, GPAT4, MTMR1, INSL3, TMEM266, PHKG2, CPNE3, LRRTM3, LOC100128076,
PITX1, C12orf75, FKBP11, MFN2, FRYL, CLEC4D, MIR623, BMP8A, GUSBP11, POSTN, MSL3, IFT88, GGT7, CDAN1, HTR1E, MIER1, AP2A2, HAAO, HES5, GIMD1, HSPB9, PFN2, ELMO1, KRT7, HOXB9,
E2F5, PSMB3, PDCD6, ACOT2, PTH1R, ANXA11, BNIP5, CEP44, INSIG2, IL17RB, CREB1, CDCP2, ARHGAP12, EPHB6, GNL3L, ATP6V1C1, CDK18, PSMD3, PIK3IP1, PRSS35, MIR4289, LRRC3C, HMGCL, ALDH1L2, LEAP2,
KITLG, NKX2-1, GABBR2, GHITM, MED4, NBL1, PLAC1, LINC00652, RAB5A, PLAAT3, CFAP69, PLCXD1, BRD7, ACKR3, HCN2, NPTXR, APOC1P1, PIK3R3, PHLDA2, HRC, PAPOLA, PCNAP1, FAM219A, IFT46, PHF20L1,
ATP6V1G1, HOXA3, GAS2L3, FAM174B, ATXN10, CCDC17, CNKSR3, MIR632, MTERF3, CACYBP, INSM2, PCDHB6, BCDIN3D, HLA-DQB1, FLJ33534, RNF25, AMZ1, RNF141, MAST3, ANO6, CT55, FADS3, MRPL50, CCDC85C, NKAPP1,
MIR4729, FRMD6, RABAC1, NOCT, C16orf95, BCL7A, ARMC8, AP5S1, LOC100130880, DACT3, C1orf35, DPH3, APOBEC3B, PLEKHB1, KLF5, MRPS2, DYNLRB1, FAM107A, RNF130, CFAP210, IL23R, REEP6, ADARB2, NOC2L, PCDHA13,
MED26, TMT1A, ASGR1, KLHL8, HEXA, RNF183, CDIP1, CDK11A, BDH2, AOC2, MXRA7, HMGA1, FERMT2, HAUS1, MIRLET7BHG, RASD1, CLASRP, MIR2861, LAMA3, ANKDD1B, RBM8A, ATP11B, CALR3, CDH22, PDE3B,
HTR3A, ACOT9, CYBRD1, MIR2392, PCDHGA6, PLCL1, HAR1B, CDC123, NSG2, HEBP2, PAPSS2, CEP350, DLX4, OSTCP1, PTGER3, MIR223, PER1, MYO1G, DIRAS1, DCUN1D2, OIP5-AS1, KXD1, MKKS, CNOT10, H1-10,
CORO2B, MGAT2, MTOR, MIR145, CBL, MED19, P4HA1, LGR4, RNF126, NQO2, RFPL3, HEPACAM, FKBP1A, NSUN4, FOLR3, CCDC138, DEPDC1B, GSS, FAM156A, DPF2, MTMR14, HINT2, DUSP9, KCNK12, ALDH16A1,
ARID4B, REC8, IGF2BP1, FAR1, CAAP1, PCDHA12, PMS1, CPSF1, MEAF6, HUWE1, IL13RA1, FBXL17, LHFPL1, PTCH1, ERMAP, ERVK13-1, REV3L, ARMC7, NIPA2, CD300LD, GK5, ANKRD30BL, GPR87, ISCU, MIR1181,
PLD2, RAD50, MRPS14, C1orf52, JPH1, INTS13, CACNA1E, KIAA0825, MIR4763, PSG7, KRT85, GNG5, PPP1R2, R3HCC1L, GPRIN1, PCDHB9, IRS1, ABCA5, AGK, RNF122, RBM33, POT1, DLG2, ARHGEF2, C19orf33,
RENBP, AHRR, PCDHA4, GLMN, IFIH1, ATF6B, PRDM10-DT, LRRC46, AGPAT1, GAR1, FBXO5, FLOT2, RBBP9, RASSF10, PEBP1, HIGD1C, IL4R, IL12A, EP400, ATF4, LPP-AS2, GPR161, MTFP1, MLH3, ARHGAP39,
CFAP97, CBX1, KCNJ11, ANAPC13, FCN1, CEBPE, RELL2, PRRC2B, PBLD, FBXL3, ACTG1, MTHFSD, ISL2, LMAN2, CSTF2, MIRLET7B, MSH4, KDM5B, ALMS1, RGPD8, C1orf50, LOC286059, PTK2B, GJA3, CCDC30,
CNPY2, PAPPA, AFAP1, ATL3, COPRS, FSTL4, CNOT11, OPLAH, PTPN23, GYPB, P3H2, DDIT4L, ANKRD36B, RGS9, EGFR, ECRG4, GALR3, MYL3, PCM1, DNAH3, RIPPLY1, NES, MYOM1, CRYAA, ACOX2,
H2BC3, PRDM10, JMJD6, PRKY, KDM8, PPIA, DACT1, IRF2BPL, NECAB2, AFG3L2, CPQ, NADK, JMY, ARID3B, PCDHB13, LIPG, CLEC17A, ANKRD16, LOC646903, CALCOCO2, CCR7, DHX33, ANKH, GUCY1A2, HOXD4,
LOC100507600, GASK1B, BAZ2A, LCP1, CCNK, CCDC91, KANK1, ATOSA, ANXA7, AP2S1, MIR376B, EIF1, FBXL20, PITPNM3, DOCK11, PPP2R5B, NANOS2, DDIAS, PDXK, IFITM5, COPS2, CYP4F11, PRODH2, MSX2, IFT74,
RADIL, DERA, PVALB, EXD1, RAB3GAP2, MYCBP, CHP2, GPATCH2, NHLRC3, MIR654, LOC100286922, LOC90784, MATCAP1, EIF2B1, LOC284395, LPAR1, CALM1, LINC00115, RNF11, EVA1C, KIF4A, EPG5, ABHD5, IDH3G, MPP2,
CASK, ARHGDIA, PSMD9, CACNB3, HDHD2, DBF4B, GSTT1, METTL17, GSAP, MYOD1, ASB2, RAB6A, JAG2, CSF2RB, H2BC20P, C5orf63, DARS1, ARMH1, CCDC85B, GALNTL5, OTUD1, IFIT1, NEDD4L, APOC2, NAXE,
CXCR5, CIMIP1, OLFM1, ATP6V1D, MAGOH, CHRNA5, MIR611, CEP19, LOC100507557, N4BP1, MIR4323, BMPR1A, RAD21L1, EVC2, DDX11L10, BCL10, CEP20, ARRDC4, OCEL1, KRT3, CRIP1, LOXL1, LARP7, BCAM, HRAS,
BCKDK, NID1, PTPRC, CLUH, SACK1H, NCF4, CDK20, ARPC5, CFAP263, AGFG1, DDX60, LRRC8E, TMEM131L, OR2A14, KDM4B, FBH1, ESRP2, ABHD15, GNAT1, EGOT, MANSC1, CHLSN, HMSD, MIR3622A, DNAJA1,
ARC, PYROXD1, EIF5A2, C10orf95, RBMX, DHRS4-AS1, RAB2A, MTMR2, GBA3, GSK3B, CPZ, MAFG-AS1, CS, HUS1, CKLF, PSG4, GTSE1-DT, LOC100131564, MBP, PDZD7, BRD2, CCDC191, MYORG, F3, RHPN2,
ORAI3, DHX8, OR2T1, CCDC162P, ISG20L2, MORN5, LRRC14B, CDK9, AK2, PTPMT1, PCID2, LOC154761, BATF3, LOC100129931, KRT8P41, LOC283299, RNF182, DLX2, GPAM, FMNL2, MAD2L1, CARS1, NYNRIN, CIDEC, POU3F2,
ANXA5, LRRC26, GALNT18, ATP2C1, PCDHA2, LETM1, COX6C, GABRE, F2RL1, MIR636, CASP3, LINC00112, MIR4669, A4GALT, NEDD8-MDP1, CCDC102A, CD63, CNOT8, RGL1, AFDN-DT, PIGF, PPIG, ERCC6, PGP, C12orf57,
NUP160, LAGE3, COX7A2, ERCC6L2-AS1, PDCD1, LCAT, PNISR, PCDHAC1, LRRC15, LOC100507346, CCDC38, GBP2, PSKH1, GALNT15, GLRA1, IGF2R, NEUROG3, CCDC178, FLOT1, VCF2, ADAM22, EFTUD2, GCNT3, NDUFA11, FECH,
MIR320A, EAF1, FAM227B, GNL2, MIR4523, PAK1IP1, FRY, COPZ1, HMGCS2, CHTOP, COQ10B, HECTD2, PPTC7, OBSL1, ELP6, FZD3, HIPK3, PUM2, OGG1, DIAPH3, CCR1, NDRG3, DSEL, INTS8, MIR365A,
CLCN4, PRKDC, ACOT7, LYPD1, HEXD, KANK2, DRD1, BCAT1, ARFGAP3, GTF3C4, ATG10, CRACR2B, F12, KIAA0753, AP1S3, PSG11, MIR3622B, LCNL1, MAP4K2, EIF3E, PRMT6, EBNA1BP2, C12orf43, COL16A1, RAB35,
PARD6G, ANAPC7, RNF157, CDC42BPB, MSMO1, MET, PLPBP, HCN1, PCNX3, DDX24, CAPN1, PXN, GALNT9, CUTC, PBX3, MRPL41, MB21D2, KLHL24, IER5L, KDM1B, CXXC5, FANCF, GNAQ, CERS2, GRINA,
OR4D5, GPBP1L1, PARP8, EXOSC10, MAP3K15, MIR1252, NYX, KISS1R, CDHR5, ASB6, LRFN2, IRF9, MICU1, ANKRD20A4P, ANKRD27, ITIH4, LYSMD4, COX15, BBIP1, MYL5, HYKK, FLJ16779, IL15, EXOC3L1, EPPIN-WFDC6,
CENPT, PARP9, ANK3, MTG2, LINC02693, HPS4, MIR4467, PLEKHA5, PCDHB8, NUDT8, PHF7, LONRF3, STPG4, CFAP57, LOC728613, IFIT3, ADH1A, MIR3687-1, RIMBP3, MIR4647, ACADM, KCND1, ARHGAP42, DGCR6, GPRC5B,
ACTL10, KBTBD13, ERCC3, PLEKHM2, FAM171A2, DSCR9, BRICD5, LPCAT3, PCGEM1, MIR4280, CLCN6, PKD1, HAT1, LOC100507140, OXSR1, HSDL1, EMC10, MAN2B1, PBX2, DYNLL1, AMER3, MTPN, RILPL1, UTP4, JMJD4,
HNF1A-AS1, CDK13, CNR1, LBR, GRAMD2A, MIR550B1, IL20RB, FAAP100, FAHD2A, PSG2, PCP4, DCBLD1, DAXX, CORO6, DRD3, DCTPP1, PPP3CA-DT, DDHD2, CAMK2N2, CDKL1, PET100, IDS, MCM8, NEDD8, GNMT,
BST2, LINC00526, NEAT1, HNRNPUL2, ABCA2, ARL5B, FNTA, NDC1, BTBD16, KIAA0232, ADRA1B, HINFP, TASOR, NBAS, EXOSC7, PRPF38A, NCKAP5L, CEP250, LINC00242, ANGPTL4, DZIP1L, MT1IP, REC114, DUS4L, APOL5,
HPRT1, GRSF1, CCDC74A, NCOA7, RHBDL1, ATXN2, LIN7B, GAB2, ERGIC3, RAB2B, DENND10, TMEM272, FKBP2, NCDN, RABL3, PRMT5, PSTPIP2, PHB2, ALDH7A1, LENEP, GPAT3, GALT, ATP6V1H, CAPG, FBXL6,
PADI3, CEBPA, NFASC, AXIN2, OXTR, TNFRSF10A-DT, MIMS1, RGCC, DTX3L, EPN1, PTPRG, PRKAA1, EEF1AKMT3, CCSER1, CSTB, ATP5PF, FIRRM, IL7, GPR15LG, EHBP1L1, ARHGAP45, MS4A7, MBD1, OPHN1, ADPRM,
HCFC1, COL18A1-AS1, GTF2A2, CLN6, KRT82, BCL2A1, MPV17L2, KPNA6, BPGM, LOC643770, FANCE, CLIC2, MIR3654, CILP, CCDC7, HNRNPDL, HPF1, HIF3A, LRRC42, PPIE, NOL7, HSF4, CEP120, CEP192, CBLN1,
LIN7C, ATP10D, DSE, CCT8, CCDC12, C18orf32, LIMS1, HNRNPD, MBIP, ESPNP, BAG6, GGNBP2, DENND5A, COX20, PLD3, C6orf132, IMMT, MRPL27, HSP90AA1, ARHGAP1, MDH1, BNIP2, CDK4, KANSL3, CAPN8,
LGI1, GJC2, BCL7B, INTS15, CSF3, FAH, OSBPL2, CDCP1, LACTB2, ABCE1, NANP, NT5E, PAGE1, OR52B6, ECD, CD300A, DHX35, FBXO46, RALGPS1, CD37, CSNK1E, CD80, PRKAR1A, PCDHGA3, EXOC3L4,
RAB34, NCBP1, MAP7D1, NPHP3, IER2, LOC100289361, ARFIP2, NAAA, ASB1, PARD3B, NUDT19, KCTD11, POLR2K, LOC284294, LOC100505978, ALOX15B, JPT2, MIR3199-2, PLEKHO2, NFIX, PCDH7, MGMT, TSLIG3C, LOC100507501, IMPA1,
PENK, GTSF1, PPP2R2D, KIF22, KCNK5, EDRF1, NIBAN1, P2RX7, LARGE1, PNPLA8, PIK3R5, LRRC37A3, KPNA5, HMGA2, PLAA, PSCA, FLCN, ENTREP1, MANEA, MAPKAPK5, MIR376A2, PHF2, MIR4522, HDHD5, RDH12,
PEA15, LIX1L, H2BC17, PCNX2, RARRES1, IFNAR2, DHRS13, MGA, COX7A2L, MIR449C, OCLN, PRKACA, HCST, HDGF, LOC100289230, NUP85, NDUFAF3, LY86, ABCC11, C16orf89, POU5F1P3, MIR3650, PIGH, LOC644838, ATP5MC2,
DLL3, BPHL, IFT172, MAP2K6, JAKMIP1, PEAK1, IL9R, AP1G2, ATP6V0A1, FAM13B, NOPCHAP1, PLEC, GDI2, MFSD8, GBP3, CORO1B, MGC12916, HS3ST3B1, CNIH4, CASC3, ATP2A2, EIF5B, CDKAL1, HTATSF1, MCTS2,
LOC643339, FAM66C, TMEM250, ENTPD5, PDXDC1, LRP11, POLR3E, MIR4733, HHEX, RNF181, MIR3188, ABRAXAS2, FRMD8, HNRNPA0, PRXL2B, LYRM7, LINC00474, PHC3, MLLT3, RASSF6, NHSL3, LOC285074, H4C6, ANAPC10, BBS5,
ANXA8, KIAA1586, OR11G2, POGK, CNMD, FKBP1B, BCL2L14, COMMD3, DNAJC21, PEX1, NR1I3, PRORP, EIF2AK2, LEF1, CHD8, CEBPB, GFPT2, CHD7, MIR1236, LIMD1, GPSM1, JUNB, PCNX4, FBXO17, LARGE2,
KPNA2, NELFA, MAGI1, GAS6, LOC339803, MRI1, CCPG1, DCAKD, PDCD11, MROH8, ASAP1, PCDHB15, NDST1, EDF1, OAS1, DCTD, BACE2, GLUD1, BACH1, PCED1A, EPS8L2, CNBP, POLE4, PTPN6, CEACAM18,
NUP214, EXO5, LEPROTL1, LAMTOR1, RND3, IQCH, HPS5, NAE1, PJA2, PRKAG1, FFAR1, ARID3A, DDX10, MIR718, PIK3C3, ECHDC3, FREM2, KCNH1, GPR63, CACTIN, H2AC12, PLEK, KRT15, LPGAT1, H1-2,
LCTL, LZTS3, MIA-RAB4B, ATF6, RAB4A, ANKRD53, HSBP1, HEXIM2, CDKN2B, KNDC1, GSTO2, AKAP1, OPA3, CREBL2, SHLD1, METTL8, NME3, PPP2R1A, NUDCD1, MAP3K5, AMOTL2, CCNI, MIR1226, PHF8, HNF1B,
AK3, ALDOC, CCDC144A, ADORA1, DNAJB8-AS1, CDK5RAP2, CCDC136, GGNBP1, AUH, MPP1, GNG10, HK2, RILP, KPNA3, ALKBH5, C5AR1, MCHR1, NIPAL1, MTCH2, MIR4756, CSNK1D, LOC440600, MARCHF9, CBR4, GGACT,
BRCA1, FIP1L1, PPP1R14A, PDCD5, MIR4500HG, TSLIG3A, DMTF1, LOC100499194, MIR193A, ACSS1, CKLF-CMTM1, NUBP2, PHLDA1, FOXS1, HOXB4, IQGAP3, OAZ3, KREMEN1, CHML, CUL7, PKIB, ILF2, BRMS1L, CARM1, PRSS33,
NME1-NME2, CENATAC, DCP2, PINX1, PCDHA1, ALKBH3, CCDC6, WASHC3, HOOK1, NPDC1, CHCHD1, JTB, HK1, PHC1, TRIR, LIMK2, NIP7, C2CD4D, CRTAP, RASD2, OGDHL, RAD21-AS1, AMMECR1L, RBMS1, DNAH10,
LEKR1, NFKBID, PIERCE1, NUDT16L2P, HTR7, AMPD2, KICS2, QRICH1, STUM, COX6B2, MIR1322, H2BC8, TAFA3, MIIP, NAPA, CDC5L, DIABLO, LSMEM1, ISY1, FICD, FCER2, PTBP1, FANCD2, IMPDH2, HSPA8,
PBX4, CMTM3, CLDN23, FHL1, TMEM268, CHKA, ARPC1A, MAPK9, ATP5F1D, MIR4690, DDX47, KCNN3, LY6E, ABCC10, LOC283731, POU6F1, RAB11A, CD200, PODNL1, FBXL9P, DCAF11, IL4I1, ITLN1, MB, DNAJC5,
NAA40, ARAF, PIGM, HBS1L, MYH7, GYPA, KRT23, DMXL1, DKC1, AP5Z1, OTOP2, POLG, LRRC3, PAK1, AZGP1P1, OR51T1, EPHA6, HLA-DMB, BCL2L13, ITPRIPL2, AKR1E2, PEG3, CTPS1, MAGI3, FOXA3,
M6PR, CDC42EP3, AP2B1, NRAS, CCNQ, BRD10, NATD1, COL22A1, LACC1, PASK, ACBD6, DBP, DENND2D, MIRLET7I, HOXA10-HOXA9, MIR583, OXCT1, LYPLAL1, PGPEP1L, NUDT13, LOC441242, CRADD, ADD2, CNPY3, DGCR6L,
ITGB1, MCAT, GPS2, CGAS, ACADVL, GAB4, CCT5, FAM53B, ADAM32, ABLIM2, EIF1B, CHST15, FBLN5, GLRX3, MIR192, METTL16, PFKL, NDUFS7, MEIG1, CREB5, PLEKHG7, CYP21A2, MIR3917, LDHD, RNF216P1,
GLMP, MYO1F, BPNT2, C21orf91-OT1, OSR2, FXR1, GNA13, CLCF1, LRP10, CYREN, DPM2, CPEB1, FAM53C, KRT17, NET1, MIR320C1, AFG1L, NKTR, GADD45B, PRKAR2A, DAZAP2, MYH11, ABCA11P, MIR125B1, INAVA,
RBSN, PTCD2, GOLGA4, HNRNPH2, PRDX3, ANKRD65, ANKRD49, LOC339807, RIPOR3, DIRAS3, CKS1B, DPH1, KANSL1, EIF2D, PDGFA, BMP2, STMP1, MPPE1, IGFBP6, RNF32-DT, NMRK1, ADAMTSL2, FDX1, CIMIP6, IARS2,
GNAS-AS1, AGO4, RFPL1S, CAPN10, MCCD1, GNA15, NELFCD, MRPS9, MIR182, NCF1, GATAD2B, GADD45A, PCLAF, EEF1A1, AGBL3, GPRASP1, FAM217B, MIR4461, PIGZ, LOC646862, LAMTOR4, KRT80, MICOS13, CDK6, NKX3-1,
PDPK1, PROCA1, NFE2L2, CCDC150, FGG, CCBE1, BARHL1, DGKE, CGNL1, AMIGO3, N4BP3, ABLIM1, KCMF1, GFOD1, NRBP1, RET, NOA1, BIRC6, PDE4A, DIO1, MIR3653, KANSL2, DNAI1, MLLT1, PCNT,
C1QTNF8, CHEK2, IQCK, APBA1, GRK2, GLO1, EIF4EBP2, GIPC2, COA5, LYSMD2, MIR3131, COPS7A, C2orf66, MAP3K2, DSTN, NUDT16L1, CYP24A1, BAG1, ARL6IP1, FAM86EP, PINLYP, PLTP, MEGF9, CPAP, CD300LB,
ACBD4, GLE1, RNF14, EVA1A, GABPB1, GPR119, ARHGAP8, FAM78A, PLAGL1, RHOT2, E2F8, MFSD12, CYP4F12, PSD, CIMIP5, MELTF-AS1, LOC100130950, ACP1, RAN, POGLUT3, HEATR1, MDGA1, ITPKB, DGAT1, CCDC34,
NR4A2, DHX36, PRNP, GLIPR1L2, PCGF1, PRRG1, EPB41L5, PARP4, HPS6, CYS1, RALGAPA1, FAM161B, NUP98, PLCB2, PPP2CA, RBM17, CIB4, DENR, CTSL, CLYBL, NT5C1A, CORO2A, CRYZL1, HDAC2, HAS2,
MIR3610, MCMBP, LINC01547, PARD6A, KIFC2, MIDEAS, RNF138P1, DOLPP1, DDX11, NPPA-AS1, DAPK3, MUS81, RAB28, ETNK1, ABHD6, LOC153684, RNF215, AK8, KIRREL3-AS3, CCDC39, DYNC1LI2, ADSS1, NUPR1, MIR200C, LRRN3,
LINC00273, PHYKPL, AP4S1, B4GALT2, NR3C1, ARPC4-TTLL3, PKD2, EHMT1, MIR191, COX6B1, LMBRD1, CYB5D2, BMP4, CDC27, FAF2, DLEC1, KIF13A, CCRL2, GABARAP, MFSD2A, N4BP2L2, FGFR1, IMMP1L, MIR3975, DND1,
GH2, RAB1A, ATF1, FAM220A, PDHB, DOC2GP, GSTZ1, KLKP1, GDNF, FKBP4, IL6, LMO4, ATL2, CFAP418, OR2C1, PRMT7, ADAMTS10, AKAP8, MCM5, IFI30, BCL11A, BNIP3L, PPP3CC, RCL1, RAP2C,
HLA-DRB5, MFNG, CEBPG, GABRB1, NDUFS6, LAMTOR3, HEYL, MIR504, CIPC, TENT5A, MLEC, C4BPA, CALHM3, APEX2, PCBP1-AS1, ASB16, MIR3130-1, CUL2, PCDHB12, CA11, C2orf15, KPNB1, GAD1, BAG5, ASNSD1,
ABCD3, HOXA7, CLIP1, NF2, FAM20B, MPG, MRPL53, PPP1R14D, CFTR, DEPP1, ERF, NUP155, MIR125B2, MIR146B, MRPL46, NR1H4, RAB17, VPS35L, RAD23B, OR51I2, EPHX3, PRSS22, C19orf53, CA12, ACTR1B,
ACSM1, HFE, FOXC1, RAB11FIP4, OSTM1, HSPB6, PPFIBP2, MRPL14, OGFR, MACROD1, AIFM1, FABP5P3, NQO1, CDC42BPA, PARL, C12orf60, GSG1, NUP43, NUMA1, PPP1R9A, CENPC, HSPA4L, MYH9, MYCBPAP, NAA25,
LOC100507217, GPN1, ADAMTS7, LAPTM5, CCDC22, ATXN3, MIR663A, MAP2K3, CERS5, OGA, LRRK2, PCDHB10, CATSPER2P1, PML, TSLIG3B, GOLGA2, PSMB8, PPM1B, MRGPRG, DUSP19, CETN2, MAL, ERG28, MDS2, BCORL1,
MAST1, MTARC1, KL, JARID2, EDEM3, C2orf81, MANBA, NPL, LRRC52, NID2, C17orf67, C11orf16, MSRB2, BDNF, IL40, PIK3CD-AS1, RNASEH2B, MRE11, AUP1, CDK5RAP1, CHMP4C, PI4KB, COLEC11, KIF5B, EIF2AK1,
LEMD3, MIR554, PMP22, PITPNC1, PPIL4, OR4N5, CNTFR, PHKA2, SHFL, CHRNA2, ADRA2A, PEX2, PPY, FXYD3, PCNX1, CR1L, PCDH15, LYL1, PSME2, IMPACT, KRTAP7-1, CRYAB, FOXF2, LPP, AHSG,
GDAP1L1, DEFB132, LZTS2, ATF5, POLR1G, MYO10, MNAT1, AGAP3, NDUFV2, GPX1, DCAF7, C1QA, FLJ30679, ATIC, EPSTI1, LOC653486, MYH16, BAD, DBI, RFX2, CAPN5, MIR3661, GLB1, RAB23, CCDC88A,
ARHGAP24, LRIF1, FLII, ANP32B, PYGB, ASAH2B, GNPDA1, BAZ2B, CBX5, RHOQ, ABHD10, PDE10A, PRR35, LEFTY2, DNASE2, APEX1, LMNB1, NBEAL2, MAK, PRKD2, DNAJC10, ASF1A, PCDHA7, GFI1, EIF4B,
BAIAP2L2, EPHB3, NDUFS3, MLF2, PIAS1, PLK4, AKAP11, HAVCR1, CYB561, IFNGR1, FLNA, LOC100506178, PABIR3, KCTD12, B3GALNT1, CAPN7, NME9, MAP3K13, DGKG, KDM6B, CELSR1, GATA6, IFNAR1, AMOTL1, MTF1

Link: http://www.ncbi.nlm.nih.gov/gene/9126
